# FOXD4L6 (forkhead box D4 like 6)

Organism: Homo sapiens
Source: ChEA3, ARCHS4 co-expression library
Content: the 300 genes whose expression follows the factor's most closely across public RNA-seq samples

Co-expressed genes (300):
IGHVII-30-1, RARRES2P9, MRPS33P4, OR10V2P, ENPP7P9, KNOP1P3, ASB9P1, ASS1P4, OR13C5, ACTR3BP3, IGHVIII-38-1, COPS5P1, SETP1, IGHV3-50, PHKG1P4, FOXD4L3, OR6C4, KRT8P24, OR2Y1, LYPLA1P2, COPS8P3, OR10G7, ZFP64P1, TMCC1P1, KRT18P44,
BTG3P1, ELOA3BP, YRDCP3, NDUFS5P5, IGKV2OR22-3, PRELID3BP2, SAPCD2P4, CES5A, OR56B1, FRMPD2B, THUMPD1P1, OR10G9, ERVFRD-3, DUSP8P2, VN1R34P, UBA52P9, MTCO1P35, OR2T10, OR14I1, IGKV3OR2-5, IQCH, OR1F12P, NXF4, OR4C13, CNTN3,
TLR12P, SLC25A52, OR5AR1, OR11H1, NDUFB9P3, FAM27E2, OR5H4P, KRT18P57, VDAC1P9, CD84, OR11H6, PPP4R4, OR2A4, TMEM174, SOD1P1, ME2P1, FAM27D1, PRAMEF32P, OR51A5P, GRM1, POLR2CP1, OR8V1P, THAP12P5, EIF4BP4, ARHGAP42P3,
CDRT15L2, DUX4L52, OR9M1P, SSU72L3, OR51F1, RGS21, ADCY10P1, RBM17P1, GARNL3, PKP4P1, DNAJB7, MTND6P6, NAV3, SPMAP2L, MTCYBP11, OSTCP1, OR2G3, CICP24, AOX3P, TUBAL3, RPS3AP2, ARAFP2, PGAM3P, TSGA10IP, TLE1,
EFR3B, NPY2R, RHOT1P3, RUNDC3B, RPS26P52, KLF8P1, IL22RA2, OR1I1, POM121L2, LILRP2, CCDC150P1, ANKRD54P1, SHLD2P2, WDR87, OR1A1, OR52K2, GCNT7, OR2N1P, POM121L4P, OR11H5P, LRRC37A11P, OR5J7P, ZNF730, CST13P, OR2D3,
EMBP1, ZNF541, JCHAINP1, ANGEL1, ACTG1P18, KIF3A, OR5AC1, ENPP7P14, FTLP19, OR4C49P, OR7D4, USP32P1, PTCD2P2, SCO1, TLR3, OR1H1P, OR10R3P, MRGPRX4, CSF2RBP1, CD300LB, MAJIN, LRRC37A6P, NRXN3, CRYGS, PRSS37,
KCNK12, DNAI7, NPAP1P6, AMIGO1, OSBPL9P1, NMD3P2, VSTM4, RTN3P1, RAC1P3, SGIP1, VENTXP3, MC2R, TJAP1, P2RY12, GOT1L1, ARNT2, KCTD16, RUNDC3A, TDRP, OR2W5, KRT8P28, MAGEB6, CUL1, SCP2D1, NTN5,
AP4M1, MRGPRX3, ARMC5, TMEM191B, RPS29P25, GPR34, SOHLH2, CDK2AP2P2, OR1J4, VN1R96P, CUBNP2, OR2M2, OR2B8, ZFAND6P1, TEKT2, AS3MT, RSPO2, PIEZO1P2, PAICSP5, ATP5PBP5, SIGLEC29P, TMEM254, OBSL1, IGLVIVOR22-2, SLC25A2,
OR7E117P, PFKFB4, BEX1, KRTAP21-1, PBX1, SLC2A3P4, LRRC37A14P, LINGO4, NDUFB9P1, SRGAP2D, GJE1, OR51S1, CILP2, FREM3, CEACAM16, MARK2P10, RBFOX1, ANKAR, MED28P8, SNRPCP13, SLC4A5, CES3, SNAP25, BAGE2, ZNF725P,
OR6X1, RNASE10, SPATA22, ZNRF4, MOCS1P1, RPL7P43, OR13C4, SYVN1, LILRP1, OR2B11, OR5AZ1P, PPP1R21, MSANTD3-TMEFF1, MESTP3, RASAL1, ANKRD26P1, GK2, RSL24D1P2, TOPAZ1, LIN52, GABRR1, WDR36, ANKRD26P2, ICE2P2, OR4X2,
RPL17P17, ECM1P2, CPHL1P, MRPS33P3, DLGAP2, GPR157, CHRM3, SMC1B, NEDD4, USP6, HPRT1P3, PLAG1, WDR35, SPATA31A6, ARL6, MOV10L1, SUGP2, OR7E162P, LRRC37A17P, R3HDM1, SH3GL2, ZNF674, SPDYA, CCAR1, FUT8,
CFAP54, OR4C14P, BNIP3P33, VEGFD, OR14L1, FAM182B, PRDM7, ACTR3P2, GDNF, PCNAP4, CCPG1, OR11L1, OR1E3, ZBTB18, FABP5P6, RPL13AP17, HNRNPMP2, C1QTNF8, HSD17B8, ENC1, CELF4, RPS27P20, IGSF22, RAD51AP2, SPO11
